Organism: Homo sapiens
Source: miEAA, miRTarBase mature

microRNAs (16):
hsa-miR-122-3p, hsa-miR-1247-3p, hsa-miR-335-5p, hsa-miR-3689d, hsa-miR-377-5p, hsa-miR-4468, hsa-miR-4534, hsa-miR-455-3p, hsa-miR-4802-5p, hsa-miR-6086, hsa-miR-6499-3p, hsa-miR-6516-5p, hsa-miR-6746-5p, hsa-miR-6788-3p, hsa-miR-6851-5p, hsa-miR-8082

microRNA set: ZNF843
